Erythroid precursor, Bone marrow
Mus musculus, CellMarker 2.0

Papers: Identification and analysis of mouse erythroid progenitors using the CD71/TER119 flow-cytometric assay. Journal of visualized experiments : JoVE 2011 (PMID 21847081)
Tissue: Bone marrow
Condition: normal

Marker genes (2):
- Ly76 (lymphocyte antigen 76): experiment (PMID 21847081)
- Tfrc (transferrin receptor): reported as CD71; experiment (PMID 21847081)
